GO term: phosphatidylinositol-3,4,5-trisphosphate 3-phosphatase activity
Species: Schizosaccharomyces pombe
Database: Gene Ontology annotations
Description: Catalysis of the reaction: phosphatidylinositol-3,4,5-trisphosphate + H2O = phosphatidylinositol-4,5-bisphosphate + phosphate.
Identifier: GO:0016314
Synonyms: PI(3)P 3-phosphatase activity; PI(3,4,5)P3 3-phosphatase activity; PtdIns(3,4,5)P3 3-phosphatase activity
Parent terms: is a phosphatidylinositol trisphosphate phosphatase activity
Aspect: molecular function
Evidence codes: IBA biological aspect of ancestor; IDA direct assay; IEA electronic annotation

Genes annotated directly (1):
- ptn1 (phosphatidylinositol-3,4,5-trisphosphate3-phosphatase Ptn1): enables, IDA PMID:15249580; IEA; IBA
